Organism: Homo sapiens
Source: Harmonizome dataset DisGeNET Gene-Disease Associations
Set type: disease
Association: gene-disease associations curated from genetic association studies
Measurement: genetic association by data aggregation from genome-wide association and other genetic association studies

Genes (11):
- ALK (ALK receptor tyrosine kinase)
- CD274 (CD274 molecule)
- CDKN2A (cyclin dependent kinase inhibitor 2A)
- EGFR (epidermal growth factor receptor)
- EML4 (EMAP like 4)
- FOLH1 (folate hydrolase 1)
- GATA3 (GATA binding protein 3)
- KRAS (KRas proto-oncogene, GTPase)
- PCNA (proliferating cell nuclear antigen)
- SATB2 (SATB homeobox 2)
- TP53 (tumor protein p53)

Gene set: Bladder Adenocarcinoma
A bladder carcinoma that derives_from epithelial cells of glandular origin. (Human Disease Ontology, DOID_3711)
Link: https://www.disgenet.org/browser/0/1/0/C0279682
